microRNA set: regulation of gene expression (GO:0010468)
Species: Arabidopsis thaliana
Database: miEAA, GO Annotations indirect mature

microRNAs (1):
ath-miR159a
